Organism: Drosophila melanogaster
Source: FlyBase gene groups

Members (7):
Arp2 Arp3 Arpc1 Arpc2 Arpc3B Arpc4 Arpc5

Gene group: Actin-related protein 2/3 complex arpc3b variant (ARPC3B)
Identifier: FBgg0001796
Parent terms: subgroup of Actin-related protein 2/3 complexes (ARPC-C)
